# TMEM54

Organism: Homo sapiens
Source: miEAA, miRTarBase mature

microRNAs (26):
hsa-miR-6870-5p hsa-miR-4665-5p hsa-miR-3175 hsa-miR-5010-5p hsa-miR-1275 hsa-miR-6769a-5p hsa-miR-488-3p hsa-miR-6731-5p hsa-miR-5698 hsa-miR-124-3p hsa-miR-4525 hsa-miR-7111-5p hsa-miR-4447 hsa-miR-8085 hsa-miR-654-5p hsa-miR-541-3p hsa-miR-199a-5p hsa-miR-4723-5p hsa-miR-6769b-5p hsa-miR-30c-1-3p hsa-miR-4483 hsa-miR-625-5p hsa-miR-92a-2-5p hsa-miR-1293 hsa-miR-296-3p
hsa-miR-4472
